Organism: Homo sapiens
Source: ChEA3 tissue library, fibroblast
Content: genes co-expressed with the factor in samples of this tissue

Co-expressed genes (300):
CDC37, ARHGDIA, ATAD3A, SART1, RPS6KA4, AP1S1, RBM42, SMTN, HOMER3, GNB2, PPP1R14B, GIPC1, RANGAP1, GNAI2, U2AF2, RAB35, PTMS, LMF2, RAB1B, RAB5C, STUB1, FZR1, SLC2A4RG, H2AX, HGS,
KLF16, EHD1, SCAF1, PKM, MAP7D1, LRRC59, ERF, TMED9, CENPB, NIBAN2, YKT6, INO80E, PRKACA, NELFB, PPP6R1, MZT2B, LRFN4, CTB-50L17.10, EFHD2, CCDC85B, PPP5C, PRKCSH, TELO2, DAPK3, ARHGEF1,
CAVIN1, USP5, PES1, TSC22D4, CCDC124, SRRT, LMNA, GNA11, RIC8A, PPP1R12C, PXN, ACTN4, SGTA, SCYL1, SF3A2, KCTD17, PFDN6, TRIP6, PDAP1, FOSL1, AKT1, INF2, GAS2L1, CD151, REXO1,
ZNF653, FLII, ANAPC2, ZNF787, AKT1S1, PSMD3, BAX, STX5, ANXA6, PPP1R18, IRAK1, BOP1, TACC3, ARL6IP4, RCN3, TSPAN4, VARS1, PTPA, KIFC1, CSPG4, PAF1, ALYREF, DCAF15, ADRM1, CHMP1A,
EHBP1L1, SNRNP70, ERGIC1, GTPBP6, KIF7, TRIR, TUBB6, CHMP4B, CAPN1, DVL1, RING1, RALY, USF2, MAP2K2, PIEZO1, P4HB, MYO9B, PACSIN2, CEP170B, GTF2F1, CALM3, SYDE1, UBTF, TSR3, SCRIB,
RABL6, CTSZ, EIF5A, CALR, MAP2K3, SH3BP5L, CLASRP, RRBP1, ZNF598, HDGF, EMD, ZYX, PPAN, RAD23A, SZRD1, CLEC11A, ZDHHC8, CEP131, THOP1, TRABD, WDR1, NHERF2, SENP3, NOC2L, CORO1B,
OGDH, COTL1, UBXN6, HNRNPUL2-BSCL2, AP2A1, ARFGAP1, WDR46, CNTROB, CCDC86, TLE5, SLC16A3, PPDPF, TNFRSF12A, CANT1, LASP1, LMNB2, GPC1, FSCN1, PLOD3, RAVER1, OGFR, MSN, SDF4, CSNK1G2, BCAR1,
HMG20B, TGFB1, GRK2, RNF126, CD2BP2, UBALD1, CAPZB, MBOAT7, TYK2, GDI1, RP11-343C2.11, ACADVL, SLC39A7, CLUH, TBC1D10B, SF3B4, MYO1C, EVA1B, TP53I13, NCLN, PFKP, ZNF205, CIZ1, SH3GL1, C11orf68,
KIFC3, PFN1, TUBB4B, RTEL1, MRPL12, CLPTM1, ADISSP, ADGRE5, DOHH, DNM2, CPTP, LRRC45, MBD3, PHRF1, RASA3, P3H3, RRS1, ISOC2, FLNC, INCENP, HNRNPUL1, TAOK2, GTF2H4, SLX9, RPL28,
CACTIN, WNT5B, VIM, XAB2, AP2S1, ZNF865, SLC4A2, DDX54, CENPT, CNOT3, SORBS3, SEC61A1, SURF4, PKMYT1, TSPAN17, CTDNEP1, PPP1R9B, DLST, FBRS, KDELR1, ANPEP, KLC2, SF1, DGKZ, TMEM250,
CARM1, GSK3A, DHX38, FURIN, MOGS, UBE2Z, MGAT1, SUN2, MPRIP, EIF3G, HSPB1, CLTB, TRNP1, TFE3, PLCB3, ST3GAL4, NDOR1, BAG6, TMSB10, MAPKAPK2, EEF1D, CAPN15, RHOT2, ITGA5, PAK4,
HNRNPM, PLIN3, CDK11B, TMEM240, FBXW5, PEA15, ADAM15, SYMPK, MLLT1, AP1B1, EIF4G1, EPN1, RCC1L, MYH9, MEPCE, SNAPC2, VASP, UPF1, NACC1, G6PD, KHSRP, TMEM259, FLNA, TRMT61A, TPM2

Transcription factor: DRAP1 (DR1 associated protein 1)
